Organism: Mus musculus
Source: Alliance of Genome Resources curated wild-type expression
Aspect: anatomical structure

Genes expressed here (10):
- Hoxd8 (homeobox D8): (TS15, RNA in situ) PMID:11311170
- Myf6 (myogenic factor 6): (TS15, immunohistochemistry) PMID:7929574
- Myf5 (myogenic factor 5): (TS15, immunohistochemistry) PMID:7929574; (TS17, immunohistochemistry) PMID:7929574
- Pax1 (paired box 1): (TS15, RNA in situ) PMID:7915533
- Hoxb8 (homeobox B8): (TS14, knock-in reporter) PMID:11959827; (TS13, RNA in situ) PMID:7915198; 2 more
- Hoxb4 (homeobox B4): (TS17, immunohistochemistry) PMID:12736215; (TS17, RNA in situ) PMID:12736215
- Hoxb7 (homeobox B7): (TS15, RNA in situ) PMID:8096483
- Itga4 (integrin alpha 4): (TS14, RNA in situ) PMID:15366018
- Myod1 (myogenic differentiation 1): (TS15, immunohistochemistry) PMID:7929574
- Hoxc8 (homeobox C8): (TS15, RNA in situ) PMID:11311170

Further genes annotated to more specific terms (1):
- Myog (myogenin)

Structure: somite 11
Identifier: EMAPA:16315
Parent terms: is a trunk somite; part of trunk paraxial mesenchyme
Child terms with annotated genes: somite 11 dermomyotome (4); somite 11 sclerotome (1)
